positive regulation of protein localization to centrosome
Macaca mulatta, Gene Ontology annotations

Any process that activates or increases the frequency, rate or extent of protein localization to centrosome.

Identifier: GO:1904781
Synonyms: positive regulation of protein localisation to centrosome; up regulation of protein localisation to centrosome; up regulation of protein localization to centrosome; up-regulation of protein localisation to centrosome; up-regulation of protein localization to centrosome; upregulation of protein localisation to centrosome
Parent terms: is a positive regulation of protein localization; is a regulation of protein localization to centrosome
Regulates: positively regulates protein localization to centrosome
Aspect: biological process
Evidence codes: IEA electronic annotation

Genes annotated directly: involved in, IEA (6):
APC, BICD1, GSK3B, MARK4, NUP62, PARD6A
